# MBD3L2 (methyl-CpG binding domain protein 3 like 2)

Organism: Homo sapiens
Source: ChIP-Atlas target genes
Method: ChIP-seq peaks within 1 kb of the transcription start site, averaged over public experiments; at most 1,000 genes are listed

Genes ranked by mean peak score (73):
GAGE2C, GAGE2B, GAGE2A, MTRNR2L2, GAGE7, GAGE6, GAGE5, GAGE4, GAGE12I, GAGE12F, GAGE12B, TEX19, CT45A10, CYP4F11, MTRNR2L8, FANK1, PEX3, ADAT2, POTEH, DNAH14, PALM2AKAP2, SPANXB1, SRSF11, H1-2, TRDMT1,
PRKACB, SLC25A24, C1orf87, MRPL39, NOL7, COPS7B, GAGE8, GAGE2E, GAGE2D, GAGE13, FRA10AC1, PDZRN3, NOTCH2NLC, ACTR3C, TARBP1, HFM1, HOOK1, ABCB10, PPARG, C21orf91, PFN2, KLHL1, ITGB3BP, EFCAB7, ZNF391,
PHF6, KIAA0319, CDC7, CDC42BPA, CDX4, STT3B, LRCH2, ITPRID2, PHACTR2, NSMAF, ACADM, SUSD5, TFB1M, GSTA4, SERBP1, PRKAA2, LRRC8B, SGIP1, MYCBP2, RNF10, MCTP1, NT5E, MINPP1
